positive regulation of actin filament polymerization (GO:0030838)
Homo sapiens, miEAA, GO Annotations indirect mature

microRNAs (574):
hsa-miR-148b-3p, hsa-miR-1281, hsa-miR-6754-5p, hsa-miR-4649-3p, hsa-miR-4722-5p, hsa-miR-557, hsa-miR-4272, hsa-miR-522-3p, hsa-miR-129-1-3p, hsa-miR-103a-3p, hsa-miR-1277-5p, hsa-miR-3606-3p, hsa-miR-19a-3p, hsa-miR-548aw, hsa-miR-6852-5p, hsa-miR-625-5p, hsa-miR-622, hsa-miR-3922-5p, hsa-miR-6727-3p, hsa-miR-23b-5p, hsa-miR-4635, hsa-miR-6731-5p, hsa-miR-548ap-3p, hsa-miR-107, hsa-miR-3615,
hsa-miR-340-5p, hsa-miR-26b-3p, hsa-miR-944, hsa-miR-6799-5p, hsa-miR-4279, hsa-miR-6867-5p, hsa-miR-664b-3p, hsa-miR-885-3p, hsa-miR-181a-5p, hsa-miR-4755-5p, hsa-miR-3136-3p, hsa-miR-3689b-3p, hsa-miR-1238-3p, hsa-miR-6780b-3p, hsa-miR-629-3p, hsa-miR-663a, hsa-miR-100-5p, hsa-miR-4789-3p, hsa-miR-4772-5p, hsa-miR-30c-2-3p, hsa-miR-1908-5p, hsa-miR-199a-5p, hsa-miR-4659a-3p, hsa-miR-455-3p, hsa-miR-548t-3p,
hsa-miR-450b-5p, hsa-let-7a-5p, hsa-miR-6886-3p, hsa-miR-188-5p, hsa-miR-1183, hsa-miR-4282, hsa-miR-4284, hsa-miR-610, hsa-miR-766-5p, hsa-miR-1238-5p, hsa-miR-4676-5p, hsa-miR-658, hsa-miR-4758-5p, hsa-miR-4641, hsa-miR-6769a-3p, hsa-miR-4468, hsa-miR-3613-3p, hsa-miR-26a-2-3p, hsa-miR-4691-5p, hsa-miR-6090, hsa-miR-4289, hsa-miR-548as-3p, hsa-miR-190a-3p, hsa-miR-6763-5p, hsa-miR-4706,
hsa-miR-18b-5p, hsa-miR-4474-5p, hsa-miR-6074, hsa-miR-302f, hsa-miR-6878-5p, hsa-miR-8069, hsa-miR-4447, hsa-miR-146a-5p, hsa-miR-3662, hsa-miR-210-3p, hsa-miR-517c-3p, hsa-miR-30b-3p, hsa-miR-4728-5p, hsa-miR-548o-3p, hsa-miR-6864-5p, hsa-miR-7854-3p, hsa-miR-1200, hsa-miR-4483, hsa-miR-203a-5p, hsa-miR-6783-3p, hsa-miR-6771-3p, hsa-miR-193b-3p, hsa-miR-34a-3p, hsa-miR-218-1-3p, hsa-miR-6766-5p,
hsa-miR-153-3p, hsa-miR-6890-3p, hsa-miR-4324, hsa-miR-4260, hsa-miR-1271-5p, hsa-miR-4701-5p, hsa-miR-6838-5p, hsa-miR-664a-3p, hsa-miR-4432, hsa-miR-4452, hsa-miR-124-3p, hsa-miR-4481, hsa-miR-5000-3p, hsa-miR-518a-5p, hsa-miR-4740-3p, hsa-miR-4536-5p, hsa-miR-6745, hsa-miR-4774-3p, hsa-miR-6515-3p, hsa-miR-4264, hsa-miR-3065-5p, hsa-miR-3941, hsa-miR-16-5p, hsa-miR-1321, hsa-miR-3665,
hsa-miR-370-5p, hsa-miR-4745-5p, hsa-miR-7156-5p, hsa-miR-3617-3p, hsa-miR-676-5p, hsa-miR-3189-3p, hsa-miR-93-5p, hsa-miR-3179, hsa-miR-183-3p, hsa-miR-26a-5p, hsa-miR-5197-5p, hsa-miR-4685-5p, hsa-miR-6779-5p, hsa-miR-203b-3p, hsa-miR-6719-3p, hsa-miR-940, hsa-miR-7159-5p, hsa-miR-3679-3p, hsa-miR-485-5p, hsa-miR-7154-5p, hsa-miR-3692-5p, hsa-miR-548a-3p, hsa-miR-4768-5p, hsa-miR-6871-5p, hsa-miR-137-3p,
hsa-miR-6833-3p, hsa-miR-4690-3p, hsa-miR-4778-3p, hsa-miR-2467-5p, hsa-miR-320b, hsa-miR-6876-3p, hsa-miR-3688-5p, hsa-miR-15b-5p, hsa-miR-129-5p, hsa-miR-4537, hsa-miR-6758-5p, hsa-miR-337-5p, hsa-miR-3152-5p, hsa-miR-128-3p, hsa-miR-6845-3p, hsa-miR-106a-3p, hsa-miR-331-3p, hsa-miR-99b-3p, hsa-miR-140-3p, hsa-miR-4749-5p, hsa-miR-4496, hsa-miR-548ay-3p, hsa-miR-626, hsa-let-7b-5p, hsa-miR-149-3p,
hsa-miR-711, hsa-miR-7154-3p, hsa-miR-143-3p, hsa-miR-4698, hsa-miR-6789-3p, hsa-miR-129-2-3p, hsa-miR-3163, hsa-miR-7159-3p, hsa-miR-4722-3p, hsa-miR-490-3p, hsa-miR-193b-5p, hsa-miR-7158-3p, hsa-miR-1264, hsa-miR-6751-3p, hsa-miR-6839-5p, hsa-miR-3692-3p, hsa-miR-155-5p, hsa-miR-181b-5p, hsa-miR-769-5p, hsa-miR-27b-3p, hsa-miR-6717-5p, hsa-miR-548c-3p, hsa-miR-211-5p, hsa-miR-507, hsa-miR-4273,
hsa-miR-3200-5p, hsa-miR-583, hsa-miR-5688, hsa-miR-548an, hsa-miR-3188, hsa-miR-33b-5p, hsa-miR-6088, hsa-miR-147a, hsa-miR-544b, hsa-miR-6512-3p, hsa-miR-5195-3p, hsa-miR-4429, hsa-miR-451b, hsa-miR-922, hsa-miR-4664-5p, hsa-miR-5683, hsa-miR-5681b, hsa-miR-5680, hsa-miR-134-3p, hsa-miR-5011-5p, hsa-miR-3622a-5p, hsa-miR-495-3p, hsa-miR-548at-3p, hsa-miR-7110-3p, hsa-miR-548g-3p,
hsa-miR-495-5p, hsa-miR-6724-5p, hsa-miR-95-5p, hsa-miR-488-3p, hsa-miR-4308, hsa-miR-6849-3p, hsa-miR-5692a, hsa-miR-670-3p, hsa-miR-19b-3p, hsa-miR-204-5p, hsa-miR-548f-3p, hsa-miR-34c-3p, hsa-miR-4258, hsa-miR-1225-3p, hsa-miR-1827, hsa-miR-27a-3p, hsa-miR-6776-5p, hsa-miR-660-3p, hsa-miR-132-3p, hsa-miR-6780a-5p, hsa-miR-766-3p, hsa-miR-548ar-3p, hsa-miR-1293, hsa-miR-205-5p, hsa-miR-5692c,
hsa-miR-136-5p, hsa-miR-2116-5p, hsa-miR-590-3p, hsa-miR-4732-5p, hsa-miR-942-5p, hsa-miR-25-5p, hsa-miR-4445-5p, hsa-miR-498-5p, hsa-miR-31-5p, hsa-miR-1305, hsa-miR-4797-3p, hsa-miR-1233-3p, hsa-miR-6826-3p, hsa-miR-335-5p, hsa-miR-449b-3p, hsa-miR-5088-3p, hsa-miR-496, hsa-miR-623, hsa-miR-378j, hsa-miR-6827-5p, hsa-miR-576-5p, hsa-miR-26b-5p, hsa-miR-3689c, hsa-miR-6856-3p, hsa-miR-17-3p,
hsa-miR-6788-5p, hsa-miR-7515, hsa-miR-7-5p, hsa-miR-6810-3p, hsa-miR-505-3p, hsa-miR-6837-5p, hsa-miR-6773-5p, hsa-miR-3192-5p, hsa-miR-939-3p, hsa-miR-941, hsa-miR-3175, hsa-miR-6739-3p, hsa-miR-6791-3p, hsa-miR-3925-3p, hsa-miR-4485-5p, hsa-miR-424-5p, hsa-miR-582-3p, hsa-miR-7150, hsa-miR-6499-3p, hsa-miR-199b-5p, hsa-miR-363-5p, hsa-miR-6756-5p, hsa-miR-6765-5p, hsa-miR-582-5p, hsa-miR-648,
hsa-miR-593-3p, hsa-miR-4696, hsa-miR-6828-5p, hsa-miR-6867-3p, hsa-miR-338-5p, hsa-miR-6742-3p, hsa-miR-4302, hsa-miR-221-3p, hsa-miR-642a-5p, hsa-miR-6742-5p, hsa-miR-548az-3p, hsa-miR-6793-5p, hsa-miR-7978, hsa-miR-4433a-3p, hsa-miR-224-3p, hsa-miR-4784, hsa-miR-320a-3p, hsa-miR-5006-3p, hsa-miR-579-3p, hsa-miR-548e-3p, hsa-miR-4291, hsa-miR-4768-3p, hsa-miR-6792-3p, hsa-miR-383-5p, hsa-miR-3074-5p,
hsa-miR-195-5p, hsa-miR-1323, hsa-miR-4686, hsa-miR-4270, hsa-miR-4317, hsa-miR-609, hsa-miR-7851-3p, hsa-miR-342-3p, hsa-miR-513c-3p, hsa-miR-4650-5p, hsa-miR-8077, hsa-miR-5685, hsa-miR-4487, hsa-miR-3191-5p, hsa-miR-4703-5p, hsa-miR-1910-5p, hsa-miR-101-3p, hsa-miR-4775, hsa-miR-4251, hsa-miR-4668-5p, hsa-miR-3658, hsa-miR-6832-3p, hsa-miR-3675-3p, hsa-miR-3975, hsa-miR-486-5p,
hsa-miR-4436a, hsa-miR-149-5p, hsa-miR-6856-5p, hsa-miR-6077, hsa-miR-2276-5p, hsa-miR-4713-5p, hsa-miR-4267, hsa-miR-491-5p, hsa-miR-8085, hsa-miR-3689a-3p, hsa-miR-575, hsa-miR-4729, hsa-miR-222-3p, hsa-miR-6836-3p, hsa-miR-6749-3p, hsa-miR-6747-3p, hsa-miR-138-5p, hsa-miR-219a-2-3p, hsa-miR-219b-3p, hsa-miR-5692b, hsa-miR-23b-3p, hsa-miR-877-3p, hsa-miR-330-5p, hsa-miR-376c-3p, hsa-miR-4700-3p,
hsa-miR-335-3p, hsa-miR-3185, hsa-miR-6796-5p, hsa-miR-4716-3p, hsa-miR-4663, hsa-miR-23a-5p, hsa-miR-3652, hsa-miR-6882-3p, hsa-miR-874-5p, hsa-miR-8053, hsa-miR-3942-5p, hsa-miR-181d-5p, hsa-miR-939-5p, hsa-miR-6829-3p, hsa-miR-5582-3p, hsa-miR-6071, hsa-miR-4692, hsa-miR-6847-3p, hsa-miR-25-3p, hsa-miR-6782-5p, hsa-miR-489-3p, hsa-miR-138-2-3p, hsa-miR-5585-3p, hsa-miR-4659b-3p, hsa-miR-3160-3p,
hsa-miR-30c-1-3p, hsa-miR-1273h-5p, hsa-miR-1304-5p, hsa-miR-542-3p, hsa-miR-527, hsa-miR-5689, hsa-miR-4735-3p, hsa-miR-1343-5p, hsa-miR-1227-5p, hsa-miR-4446-5p, hsa-miR-92b-3p, hsa-miR-7108-3p, hsa-miR-6807-5p, hsa-miR-1224-3p, hsa-miR-574-5p, hsa-miR-6893-5p, hsa-miR-3675-5p, hsa-miR-4753-5p, hsa-miR-6757-3p, hsa-miR-6785-5p, hsa-miR-6892-3p, hsa-miR-6759-5p, hsa-miR-215-3p, hsa-miR-3150b-3p, hsa-miR-18a-5p,
hsa-miR-1-3p, hsa-miR-4677-5p, hsa-miR-6501-3p, hsa-miR-6507-5p, hsa-miR-6866-3p, hsa-miR-1236-3p, hsa-miR-3913-3p, hsa-miR-6801-3p, hsa-miR-561-5p, hsa-miR-4326, hsa-miR-4749-3p, hsa-miR-3150a-3p, hsa-miR-4780, hsa-miR-548v, hsa-miR-4303, hsa-miR-4262, hsa-miR-142-3p, hsa-miR-203a-3p, hsa-miR-6748-5p, hsa-miR-513a-3p, hsa-miR-3646, hsa-miR-1229-3p, hsa-miR-3183, hsa-miR-6808-5p, hsa-miR-615-3p,
hsa-miR-1247-3p, hsa-miR-6884-5p, hsa-miR-7160-5p, hsa-miR-505-5p, hsa-miR-6818-3p, hsa-miR-448, hsa-miR-6516-3p, hsa-miR-4723-3p, hsa-miR-7156-3p, hsa-miR-4472, hsa-miR-497-5p, hsa-miR-1972, hsa-miR-5010-3p, hsa-miR-30a-5p, hsa-miR-6825-5p, hsa-miR-6720-5p, hsa-miR-7113-5p, hsa-miR-5696, hsa-miR-3619-5p, hsa-miR-6890-5p, hsa-miR-328-3p, hsa-miR-122-5p, hsa-miR-652-3p, hsa-miR-452-3p, hsa-miR-6787-5p,
hsa-miR-4672, hsa-miR-185-5p, hsa-miR-22-5p, hsa-miR-6779-3p, hsa-miR-182-5p, hsa-miR-122b-5p, hsa-miR-4742-3p, hsa-miR-1304-3p, hsa-miR-223-5p, hsa-miR-139-3p, hsa-miR-30c-5p, hsa-miR-4666a-3p, hsa-miR-1178-3p, hsa-miR-34a-5p, hsa-miR-6873-3p, hsa-miR-145-5p, hsa-miR-3135b, hsa-miR-558, hsa-miR-4477a, hsa-miR-3650, hsa-miR-4770, hsa-miR-6772-5p, hsa-miR-1976, hsa-miR-4736, hsa-miR-4643,
hsa-miR-92a-3p, hsa-miR-4482-3p, hsa-miR-4497, hsa-miR-761, hsa-miR-342-5p, hsa-miR-3936, hsa-miR-218-5p, hsa-miR-765, hsa-miR-8060, hsa-miR-4662a-5p, hsa-miR-3691-3p, hsa-miR-6840-3p, hsa-miR-548aa, hsa-miR-4732-3p, hsa-miR-196b-5p, hsa-miR-6875-3p, hsa-miR-4307, hsa-miR-4441, hsa-miR-7152-5p, hsa-miR-20a-3p, hsa-miR-6764-5p, hsa-miR-486-3p, hsa-miR-2355-5p, hsa-miR-4469, hsa-miR-320c,
hsa-miR-544a, hsa-miR-655-5p, hsa-miR-4756-5p, hsa-miR-4519, hsa-miR-1199-5p, hsa-miR-3141, hsa-miR-21-5p, hsa-miR-6794-5p, hsa-miR-6895-3p, hsa-miR-4739, hsa-miR-1343-3p, hsa-miR-4684-5p, hsa-miR-665, hsa-miR-3667-3p, hsa-miR-33a-5p, hsa-miR-6818-5p, hsa-miR-296-5p, hsa-miR-548e-5p, hsa-miR-15a-5p, hsa-miR-1915-3p, hsa-miR-6778-3p, hsa-miR-7106-5p, hsa-miR-1251-3p, hsa-miR-93-3p, hsa-miR-5087,
hsa-miR-6881-5p, hsa-miR-4430, hsa-miR-466, hsa-miR-6883-5p, hsa-miR-7155-3p, hsa-miR-1184, hsa-miR-181c-5p, hsa-miR-6894-5p, hsa-miR-4708-5p, hsa-miR-4423-3p, hsa-miR-17-5p, hsa-miR-3151-5p, hsa-miR-3680-3p, hsa-miR-6734-3p, hsa-miR-320d, hsa-miR-5681a, hsa-miR-382-5p, hsa-miR-6769b-3p, hsa-miR-361-3p, hsa-miR-4773, hsa-miR-517a-3p, hsa-miR-96-5p, hsa-miR-214-3p, hsa-miR-4514
